L1 vertebral cartilage condensation
Mus musculus, Alliance of Genome Resources curated wild-type expression

Identifier: EMAPA:19363
Parent terms: is a lumbar vertebral cartilage condensation
Aspect: anatomical structure

Genes expressed here (8):
- Hoxc5 (homeobox C5): (TS20, RNA in situ) PMID:1976088
- Hoxc9 (homeobox C9): (TS20, RNA in situ) PMID:9242489
- Hoxa10 (homeobox A10): (TS20, RNA in situ) PMID:1358593
- Pax1 (paired box 1): (TS20, RNA in situ) PMID:8625838
- Hoxa5 (homeobox A5): (TS20, RNA in situ) PMID:1976088; (TS20, RNA in situ) PMID:9603431
- Hoxd9 (homeobox D9): (TS20, RNA in situ) PMID:2569969
- Hoxd8 (homeobox D8): (TS20, RNA in situ) PMID:1982431
- Hoxb6 (homeobox B6): (TS19, RNA in situ) PMID:8104549
